Telomerase messenger RNA (Telomerase mRNA)
Therapeutic Target Database, discontinued target

Synonyms: mRNA of Terminal transferase
Class: mRNA target

Drugs by highest clinical status
Discontinued in Phase 2: GSK-159797
